# quinolinate biosynthetic process

Organism: Xenopus tropicalis
Source: Gene Ontology annotations
Aspect: biological process
Evidence codes: IEA electronic annotation; ISS sequence or structural similarity

The chemical reactions and pathways resulting in the formation of quinolinate, the anion of quinolinic acid, also known as 2,3-pyridinedicarboxylic acid.

Genes annotated directly (3):
- kmo (kynurenine 3-monooxygenase (kynurenine 3-hydroxylase)): acts upstream of or within, IEA
- haao (3-hydroxyanthranilate 3,4-dioxygenase): acts upstream of or within, ISS; IEA
- kynu (kynureninase): acts upstream of or within, IEA

Identifier: GO:0019805
Synonyms: quinolinate anabolism; quinolinate biosynthesis; quinolinate formation; quinolinate synthesis
Parent terms: is a dicarboxylic acid biosynthetic process; is a quinolinate metabolic process; is a pyridine-containing compound biosynthetic process
